Organism: Homo sapiens
Source: ChEA3 tissue library, fibroblast
Content: genes co-expressed with the factor in samples of this tissue

Co-expressed genes (300):
THBS2 AEBP1 MXRA5 PDGFRB FBLN2 COL16A1 TMEM119 JDP2 DAAM2 LMCD1 SLIT3 MMP2 MYO1D PXDC1 ADGRA2 ADAMTS2 FKBP9 LAMB2 H6PD LRP1 KANK2 MRC2 IL1R1 GAS1 NFIX
CNOT12 ADAM33 RXRA ZBTB47 EVC CSF1 TTC7A NDST1 TNRC18 ALPK2 PODN C1RL LTBP2 TWIST2 C1R SIRPA HSPG2 ALDH1L2 CTDSP1 BOC ADAM12 SASH1 WIPF1 NPR2 PLXND1
CTDSP2 COL12A1 RECK SRC CACNA1C TIMP2 SWAP70 ADCY7 COL1A2 RUNX1 ADM COL8A2 CTIF TNS1 ZCCHC24 ADGRD1 ATP8B2 PTK7 SSC5D C1S ADM2 SVEP1 SERPING1 ANTXR1 AC138969.4
VGLL3 CYBRD1 COL1A1 TBX18 TRIM8 SBNO2 NATD1 VSTM4 BGN CERCAM TNS3 CPXM2 ISLR GLIS2 KIRREL1 KCTD11 NFASC LOXL4 SNX33 LAMP1 THBS1 GRIA3 ST6GALNAC6 PIP5K1C COL6A2
CYTH3 SNX9 MLLT1 FBXL7 VASN FHIP2B C6orf89 PACS1 HTRA1 BMPER RP11-958N24.1 TNS2 COL5A1 DSE NUCB1 PODNL1 CEMIP OSMR ITGA11 MYO1C SKI LRP10 RARA ZHX3 NFATC4
ADRA2A ZFAND3 STAT6 MEGF6 PAM LTBP3 ABL1 BCL9L TNFSF12 FBN1 MXRA7 ECM2 RP11-1212A22.1 SELENON FAM20C ANGPTL2 CBX7 HDAC7 PTPRM CD99L2 NEK9 MTSS2 LOXL1 CUEDC1 PARVA
RAB3IL1 CNTNAP1 CTSZ IQSEC1 ABCA2 CALCOCO1 TBC1D2B SIX5 WBP1L TTLL3 COL6A1 IRS2 METRNL WDTC1 GAS7 MASP1 RAB5B FNDC1 FOSL2 NPIPA1 CLIP3 ARNT ADAMTS10 SYDE1 MME
KCNK2 JAK1 PDE4A OSBPL5 PLEKHM2 SETD7 CCDC80 FBLN7 TNC STAT3 RAB11FIP3 PTPN21 COLEC12 ZNF358 SGCD PALM2AKAP2 RPS6KA2 ACVRL1 BACE1 DENND2B CNTN3 ARHGEF40 UBXN6 PRRX2 NDRG1
DNM1 SLC2A10 PLSCR4 PLBD2 AP2A2 ATP10A MAN2B2 ADCY3 STIM1 DAB2 ESYT2 TBCEL SYNPO2 ARHGEF25 ZNF395 MXRA8 SLC6A9 DRAM1 LAMA4 PRRX1 FYN COL15A1 CDC42EP1 RIN3 ARHGEF2
FBLN5 ABCD1 CTSO HHIPL1 ZSWIM4 LRRC32 KCND3 COL3A1 KIF26B FAM20A PLPP3 TMEM204 YPEL3 PBX1 CXCL12 TEX261 HLA-DPA1 PNMA8B FBLN1 ITIH5 SLC38A10 C1QTNF5 THNSL2 TMEM127 CHD3
IGFBP4 CTSF RABGAP1 UNC5B ELN CDH11 FMOD ZFP36L1 SMARCA2 DMPK MYO1E DAB2IP TNFRSF1A ANO6 SLC9A1 EFEMP1 PKD1P1 ERAP1 MAPKAPK2 ACE PKD1 ENPP2 RHOQ PLA2R1 TFE3
CEBPB EHBP1 PLXNA1 NFKB1 B3GNT9 PGRMC2 MMP14 CEBPD SNX18 SPOCK1 GABRE MARCHF8 WIZ MLLT6 FN1 ARNT2 FARP1 MLXIP ADAMTSL4 LAMC1 NUMBL PML CD81 MAN2B1 OPLAH

Transcription factor: VDR (vitamin D receptor)
